Organism: Rattus norvegicus
Source: Rat Genome Database disease ontology annotations
Evidence codes: ISO sequence orthology

Genes annotated directly (3):
- Lmna (lamin A/C): ISO from ClinVar PMID:10080180; ISO from ClinVar PMID:11102973
- Sun1 (Sad1 and UNC84 domain containing 1): ISO from ClinVar PMID:28492532
- Emd (emerin): ISO from OMIM; ISO from ClinVar PMID:10323252; ISO from ClinVar PMID:10382909

Disease: X-linked Emery-Dreifuss muscular dystrophy 1
An Emery-Dreifuss muscular dystrophy that has material basis in an X-linked recessive mutation of EMD on chromosome Xq28.
Identifier: DOID:0070246
Synonyms: EDMD1; EMD1; Emery-Dreifuss muscular dystrophy 1; tardive muscular dystrophy, Dreifuss-Emery type, with contractures; X-linked scapuloperoneal syndrome
Parent terms: is a X-linked recessive disease; is a Emery-Dreifuss muscular dystrophy; is a Contracture
